PMC3564263-msb201265-s7.xls-Down-regulated genes-Cellular Component Organization
Homo sapiens, Enrichr library Rummagene signatures

Study: PMC3564263
Set type: gene sets mined from supplementary tables of open-access papers
Resource: https://rummagene.com/

Labelled down (51):
MYH9, HAT1, CLDN4, CORO1B, CAPZA2, RAD54B, KIF20A, FGFR2, SETSIP, H1-2, GATAD2A, H1-4, SS18, SET, TLNRD1, FOXN2, ARID1A, CORO1C, HMGB1, L3MBTL2, FOXE1, CRIP2, HK2, CFL1, VRK1,
CAPZB, TRIM24, RPS6KB1, H2AC25, TUBGCP2, CBX3, MYO1B, DYNC1LI2, LATS2, ACTB, NCAPD3, STK38, PDGFA, TBC1D9, TRIM28, PARD3, PDLIM5, GTSE1, SMARCD1, NUP155, ACTR2, KIF15, ACP1, TLN1, SIRT6,
SMARCAD1
